Organism: Rattus norvegicus
Source: Alliance of Genome Resources disease annotations
Evidence codes: IDA direct assay; IEA electronic annotation; IEP expression pattern; IMP mutant phenotype

Associated genes (50):
- Cacna1d (calcium voltage-gated channel subunit alpha1 D): implicated, IMP PMID:18947822
- Cat (catalase): marker, IEP PMID:16938375
- Igf1r (insulin-like growth factor 1 receptor): implicated via orthology, IEA based on IGF1R (Hsa)
- Abcb1b (ATP-binding cassette, sub-family B member 1B): implicated via orthology, IEA based on ABCB1 (Hsa)
- Aif1 (allograft inflammatory factor 1): marker, IEP PMID:18585922
- Drd2 (dopamine receptor D2): marker, IEP PMID:19576243 | implicated, IDA PMID:18707801
- Gstm1 (glutathione S-transferase mu 1): implicated via orthology, IEA based on GSTM1 (Hsa)
- Egr1 (early growth response 1): marker, IEP PMID:22153973
- Comt (catechol-O-methyltransferase): implicated, IMP PMID:16437585
- Rgs4 (regulator of G-protein signaling 4): implicated, IMP PMID:24969021
- Abcg3l2 (ATP-binding cassette, subfamily G (WHITE), member 3-like 2): implicated via orthology, IEA based on ABCG2 (Hsa)
- Sod2 (superoxide dismutase 2): implicated via orthology, IEA based on SOD2 (Hsa)
- Cdkn1a (cyclin-dependent kinase inhibitor 1A): marker via orthology, IEA based on CDKN1A (Hsa)
- Ephx1 (epoxide hydrolase 1): implicated via orthology, IEA based on EPHX1 (Hsa)
- Ctsb (cathepsin B): implicated, IMP PMID:18638529
- Abcg2 (ATP binding cassette subfamily G member 2): implicated via orthology, IEA based on ABCG2 (Hsa)
- Rela (RELA proto-oncogene, NF-kB subunit): marker, IEP PMID:18590723
- Mir155 (microRNA 155): marker via orthology, IEA based on MIR155 (Hsa)
- Gstp1 (glutathione S-transferase pi 1): implicated via orthology, IEA based on GSTP1 (Hsa)
- Grk6 (G protein-coupled receptor kinase 6): implicated, IMP PMID:20410529
- Cyp2d2 (cytochrome P450, family 2, subfamily d, polypeptide 2): implicated via orthology, IEA based on CYP2D6 (Hsa)
- Pdyn (prodynorphin): marker, IEP PMID:10869049; IEP PMID:17884291
- Drd3 (dopamine receptor D3): implicated via orthology, IEA based on DRD3 (Hsa)
- Ddc (dopa decarboxylase): marker, IEP PMID:20232137
- Abat (4-aminobutyrate aminotransferase): implicated, IMP PMID:6445277; IMP PMID:7740056
- Abcb1a (ATP binding cassette subfamily B member 1A): implicated via orthology, IEA based on ABCB1 (Hsa)
- Rnf20 (ring finger protein 20): marker via orthology, IEA based on RNF20 (Hsa)
- Dbn1 (drebrin 1): marker, IEP PMID:23241013
- Mtor (mechanistic target of rapamycin kinase): implicated, IMP PMID:23938307
- Cyp1a2 (cytochrome P450, family 1, subfamily a, polypeptide 2): implicated via orthology, IEA based on CYP1A2 (Hsa)
- Il10 (interleukin 10): implicated, IDA PMID:23916895
- Abcg3l4 (ATP-binding cassette, subfamily G (WHITE), member 3-like 4): implicated via orthology, IEA based on ABCG2 (Hsa)
- Slc18a2 (solute carrier family 18 member A2): marker, IEP PMID:19798748
- Gstm2 (glutathione S-transferase mu 2): implicated via orthology, IEA based on GSTM1 (Hsa)
- Epha4 (Eph receptor A4): marker, IEP PMID:10336070
- Penk (proenkephalin): marker, IEP PMID:26113400; IEP PMID:10869049; IEP PMID:20456008
- Gsk3b (glycogen synthase kinase 3 beta): implicated, IMP PMID:26997328
- Mfn2 (mitofusin 2): marker, IEP PMID:28232070
- Alad (aminolevulinate dehydratase): marker, IEP PMID:18778733; IEP PMID:19022878
- Cyp2d3 (cytochrome P450, family 2, subfamily d, polypeptide 3): implicated via orthology, IEA based on CYP2D6 (Hsa)
- Abcg3 (ATP-binding cassette, subfamily G (WHITE), member 3): implicated via orthology, IEA based on ABCG2 (Hsa)
- Htr1a (5-hydroxytryptamine receptor 1A): implicated, IMP PMID:21352823
- Gsr (glutathione-disulfide reductase): marker, IEP PMID:25209654
- Cyp2d4 (cytochrome P450, family 2, subfamily d, polypeptide 4): implicated via orthology, IEA based on CYP2D6 (Hsa)
- Glul (glutamate-ammonia ligase): implicated, IDA PMID:6445277
- Ep300 (EP300 lysine acetyltransferase): marker, IEP PMID:24291742
- Cyp2d5 (cytochrome P450, family 2, subfamily d, polypeptide 5): implicated via orthology, IEA based on CYP2D6 (Hsa)
- Il16 (interleukin 16): marker, IEP PMID:14698845
- Mapt (microtubule-associated protein tau): implicated, IDA PMID:25511986; IDA PMID:40204291
- Ppp1r1b (protein phosphatase 1, regulatory (inhibitor) subunit 1B): implicated, IDA PMID:27771532

Further genes annotated to more specific terms (50):
Ank3, Ankk1, Arhgef10, Avp, C3, C5, Crhr1, Dio3, Dnmt1, Dnmt3b, Ehmt2, Foxo4, Gabrb3, Gabrg2, Grin2b, Grm5, Hdac2, Hdac4, Hsd11b2, Htr2a, Igf1, Igf2, Mat2a, Mecp2, Mir326,
Mir7b, Mtr, Nr3c1, Nr3c2, Oprk1, Oprl1, Per2, Pnoc, Pomc, Prl, Psmb1, Psmc6, Pten, Rasgrf1, Rhoa, Rps6ka1, Setd7, Slc13a2, Slc13a5, Slc25a12, Slc6a4, Tmcc1, Tmcc2, Tmcc3, Ube3a

Disease: toxic encephalopathy
A nervous system disease that results from exposure to neurotoxicants and is characterized by an altered mental status, memory loss, and visual problems.
Identifier: DOID:3602
Synonyms: nervous system poisoning; neurotoxic disorder; neurotoxic disorders; Neurotoxicity Syndrome; neurotoxicity syndromes; Neurotoxin Disease
Parent terms: is a syndrome; is a nervous system disease; is a Poisoning
Child terms with annotated genes: Alcohol-Induced Disorders, Nervous System (53)
